Organism: Mus musculus (genes given as human orthologs)
Source: Harmonizome dataset Allen Brain Atlas Adult Mouse Brain Tissue Gene Expression Profiles
Set type: tissue
Association: gene-tissue associations by differential expression of gene across tissues
Measurement: gene expression by in situ hybridization

High expression (194):
EDEM3, SLFN12L, TTPA, NEUROD4, ZNF726, WDR73, SLCO4C1, CYSLTR2, NAGLU, IGFALS, RAMP1, PLAC8L1, SLC12A5, ADRA2B, BTN2A2, AQP2, TMBIM4, CDKL1, NFKBIB, ANKK1, RIPOR3, TSSK2, OPLAH, TMEM132C, PDE8A,
NPNT, PPARA, CXXC4, DSG4, ACTBL2, GPRASP1, TINF2, PSD4, DDX4, MPL, OR11A1, PDE3A, PCDH18, MAB21L1, RNF111, MEIOB, SLC5A12, MAN2C1, FAM227B, TRAF4, NETO2, SARS2, NEUROG1, TMPRSS3, KCNU1,
TXNDC8, SPINK1, PITX2, TUT4, NR2E1, LOC100129361, PFKFB1, SP1, KRT81, IFNA4, CALCRL, FAM151B, LYPD6B, MORN2, ZNF800, MINPP1, RUMY1, ASIC4, C1orf53, MDGA2, ADAM17, C1orf162, CPLX3, ACTN2, POFUT1,
PRKAG3, ABO, EPHB1, VIRMA, NEK3, TYRP1, PPP2R3A, ZNF518B, ZNF692, OTX2, CACHD1, GRIP2, KCND3, VN1R4, BNC2, RAG2, VEZF1, RNASE1, IGSF3, COXFA4L2, ATP5MC1, PCM1, CRYBB3, GAMT, DZIP3,
PIKFYVE, PI15, ZNF627, ZNF467, PFAS, AREG, TUFM, GABRR2, LENG1, MTHFS, PLSCR5, BCL10, ACSF3, EPHA10, SLX4IP, MAK16, RPTN, DDX31, MEIS3, H2AC15, PHTF1, FFAR3, MRC1, ZFP37, NAP1L3,
OR13J1, DHX36, ZNF778, CASP2, RNASE12, HGF, ASGR2, ERGIC2, KAT2B, UBQLN2, VTI1A, ZNF205, SLC35E1, CYP4A11, CDH5, GATA3, SLC2A2, PRSS27, TAS2R16, PDCD2L, LOC152586, CXCL6, PPP1R35, TIMM23, MED1,
DYDC1, DENND4B, FXYD3, ERRFI1, SRSF11, RNASE11, ARRB2, CRYGD, LYRM1, SEMA6A, BPIFB6, EFHC1, NPAS3, KHDRBS2, GFOD2, TTC28, SPO11, OTOP2, TRPM1, SPMIP5, OR4N5, OPHN1, OR14J1, GPR34, DOP1B,
COL16A1, PTPMT1, NOVA1, GABRR1, GPR33, WDR11, CCDC87, PGLYRP1, NUDT13, MICB, ANGPT4, C2CD4C, VAMP7, SIMC1, OR1S1, STAT5A, MEOX1, MMP28, PPIL4

Low expression (274):
FBXO6, EARS2, TSR3, DHRS9, CARM1, EPX, RAB3B, RPL7L1, ZCCHC9, METTL22, BORCS5, RCC1L, LARP1, ABHD2, BUB1, RNF224, SRPX, CLN3, TMEM237, SLC2A10, CRTC2, ZBTB14, NTSR1, GRIN3B, YAP1,
MYBPC3, UGT2B17, NUF2, CLDN8, MCRS1, DNAH2, TM6SF1, MAML3, RASSF7, COL4A4, PRSS23, TAP2, MYOZ1, LMAN2L, GCC2, NAA16, PNRC2, ADI1, RAG1, IL16, CHIA, ENO4, MYLK3, JMJD8, SMG5,
CEP41, CFAP418, SLC44A3, LRP5, NUP43, AP4M1, GNPNAT1, KCNMB4, PLA2G2C, SPATA13, ACY3, TFF3, CLPTM1L, ANXA7, FRG1, FGF6, CDC42EP5, ADAM20, NFE2L2, ACTN4, PRRC1, ADAMTS8, KRT7, AADAC, TRMT6,
DNAJC16, ARF3, NEK7, TAS1R2, EFHD1, GEMIN4, FOXG1, SMYD4, DIPK1C, RNPS1, NEUROD1, LGALS1, TTLL3, BCORL1, ZP2, ENOX2, ZNF362, C1QTNF7, ANGPT2, NFIL3, RETREG1, DNAH11, WNT4, KRT28, FKTN,
MKRN1, PROC, GPR35, KRAS, AGFG2, EGF, RGN, CREB3L3, TRAPPC3L, HSD3B7, HOMER2, REEP6, FBXO8, BPIFB1, NDST1, LAT, GP9, WBP4, EDDM3B, CDK20, C19orf25, CSRNP2, EGLN2, UFSP1, KLHL25,
ZFP42, NSMCE1, C3orf38, CHCHD5, B3GNT8, ZNF148, ITGA1, CISD3, TLR6, CRIM1, C19orf47, KLHL15, MPEG1, KPNA3, TMEM9B, SLC16A10, TOMM6, RWDD2B, OTUD4, MIA, THUMPD1, ADAMTS7, DNAJA4, ENTPD5, NIPAL1,
NT5DC2, TMEM139, TEX22, LMX1B, NAPEPLD, COL4A2, LCLAT1, METTL6, SPACA1, NCSTN, RPS13, LYZL1, CHCHD6, IL17B, P2RX3, INHBE, FANCG, TRIB2, RPA3, YBX1, ADGRV1, PEX11G, WDSUB1, EXO5, STK4,
TP53INP1, DNASE2, VPS13C, DDAH2, RUNX1, SLC22A14, PKP2, SDR16C5, VCL, FILIP1, FGD2, WFDC5, LMO7, CDCA7, WDR25, SYT4, MRPL30, EGR4, RPN1, SALL3, BCL2L10, C3orf52, CD3E, MCTP1, ATAD2B,
GSDMA, F2, DCXR, ZBP1, GNMT, CXCL10, SLC2A4, STEAP4, GLMP, RNF139, KISS1, TNFRSF8, ZDHHC13, P2RY6, UCP2, SORBS2, C1orf35, LMBR1L, MTHFD1L, HSF2, PDZK1, IL20RB, OR2T8, MRPL27, ABRA,
ATF3, ADAM21, MYO5B, SCAMP4, EEFSEC, NLRP5, TOR4A, ARR3, CNOT1, FABP3, PLPPR5, IGFN1, SPRYD4, COQ8B, MORN3, SLC41A3, CCDC83, MS4A13, UNC119B, SNX5, PLET1, ZNF474, DNAH5, TRIR, ACP2,
SCRG1, PGLYRP3, IL17F, BAIAP2L1, SLC22A1, C10orf62, ASCC3, POMGNT2, IL4, TBCK, BBS10, PIBF1, SERPINB4, PTPRR, USP43, RNF167, POLE2, NPR1, APOL6, BCL2A1, ARG1, TLL1, SLC39A11, HARS2

Set: Superior colliculus, motor related, intermediate white layer
